# CDC7 kinase family (CDC7)

Organism: Homo sapiens
Source: HGNC gene groups

CDC7 encodes a conserved serine/threonine kinase that serves as a critical regulator of origin firing during DNA replication. References: PMID:9250678, PMID:40090297.

Members (1):
- CDC7 (cell division cycle 7)

Identifier: HGNC group 3443
